# PMC10290283-biol-2022-0622-sm3.pdf-493-HOXC10 HOXC10

Organism: Homo sapiens
Source: Enrichr library Rummagene transcription factors
Set type: gene sets mined from supplementary tables of open-access papers
Resource: https://rummagene.com/

Genes (36):
- ROBO4 (roundabout guidance receptor 4)
- MAMSTR (MEF2 activating motif and SAP domain containing transcriptional regulator)
- CMTM7 (CKLF like MARVEL transmembrane domain containing 7)
- MYH1 (myosin heavy chain 1)
- POP5 (POP5 ribonuclease P/MRP subunit)
- SLC25A43 (solute carrier family 25 member 43)
- FBXO6 (F-box protein 6)
- EVA1A (eva-1 homolog A, regulator of programmed cell death)
- HAPLN4 (hyaluronan and proteoglycan link protein 4)
- GNB3 (G protein subunit beta 3)
- BRI3 (brain protein I3)
- ALG10 (ALG10 alpha-1,2-glucosyltransferase)
- OR10H3 (olfactory receptor family 10 subfamily H member 3)
- HOXC13 (homeobox C13)
- ESRRA (estrogen related receptor alpha)
- H3C13 (H3 clustered histone 13)
- ALG10B (ALG10 alpha-1,2-glucosyltransferase B)
- H3C15 (H3 clustered histone 15)
- KCNA6 (potassium voltage-gated channel subfamily A member 6)
- SP9 (Sp9 transcription factor)
- PNLIPRP1 (pancreatic lipase related protein 1)
- H3C14 (H3 clustered histone 14)
- FCHSD2 (FCH and double SH3 domains 2)
- CD34 (CD34 molecule)
- TRAM1 (translocation associated membrane protein 1)
- TMED10 (transmembrane p24 trafficking protein 10)
- ADIPOR1 (adiponectin receptor 1)
- UBC (ubiquitin C)
- IER5 (immediate early response 5)
- SMARCE1 (SWI/SNF related BAF chromatin remodeling complex subunit E1)
- VPS13D (vacuolar protein sorting 13 homolog D)
- NDUFAF5 (NADH:ubiquinone oxidoreductase complex assembly factor 5)
- PTCHD3 (patched domain containing 3 (gene/pseudogene))
- OR10H4 (olfactory receptor family 10 subfamily H member 4)
- UFD1 (ubiquitin recognition factor in ER associated degradation 1)
- MYH2 (myosin heavy chain 2)

Study: PMC10290283
